Organism: Danio rerio
Source: FishEnrichr library Phenotype GeneRIF
Set type: genes linked to the term through PubMed papers that mention both

Genes (16):
- bptf (bromodomain PHD finger transcription factor)
- acvrl1 (activin A receptor like type 1)
- ndr1 (nodal-related 1)
- smad2 (SMAD family member 2)
- aplnrb (apelin receptor b)
- ndr2 (nodal-related 2)
- 192346
- itgb8 (integrin subunit beta 8)
- tgfb2 (transforming growth factor, beta 2)
- aplnra (apelin receptor a)
- smad3a (SMAD family member 3a)
- eng (endoglin)
- smad3b (SMAD family member 3b)
- nrp1a (neuropilin 1a)
- gdf3 (growth differentiation factor 3)
- fscn1a (fascin actin-bundling protein 1a)

Gene list: transforming growth factor beta receptor signaling pathway
